Organism: Homo sapiens
Source: Harmonizome dataset CCLE Cell Line Gene Expression Profiles
Set type: cell line
Association: gene-cell line associations by differential expression of gene across cell lines
Measurement: gene expression by microarray

High expression (522):
DPEP2 TSKS IZUMO2 NLRC4 SLC26A8 TGM5 KLHDC7B C8orf44 LY86 LOC401320 RNASE6 CLASP2 CLEC11A PHKA2 MFSD1 HNRNPU NUDT7 TPP1 LOC100130872 AK2 TYROBP LTB4R HAPLN4 LOC151174 CD300LB
C3AR1 NMUR1 S1PR3 RNASE3 SERPINI2 TLR2 F13A1 TPSAB1 EMILIN2 LRMDA SPATA9 SLC15A2 ZNF503-AS1 DRC8 ATP8B4 PIWIL4 RNASEH2C SLC66A1 AZU1 AKR7A2 MICU1 CTDP1 TDRD9 STAR SERPINB10
PDE7A CAT SEL1L2 KCNE5 DCANP1 DPEP3 FLT3 WDR49 DOP1A SIGLEC7 TNFSF13B RNASE2 MS4A14 PRSS30P ZNF521 PHF7 ADPGK LOC153684 PARL TDRD7 PAN3-AS1 MSS51 ST3GAL3 ZNF789 PNPLA1
RBKS SIMC1 AMY2B CFD LRRC8C ITGAX SUCNR1 JMJD1C CCNA1 CTSG CCL23 PLIN4 TSGA10 B3GNT8 TLR8 FIGN IL10RB LAIR1 MNDA AP5B1 HP ARL8B LOC643072 PROK2 BARX1
ZNF516 NUP214 ELANE TSPOAP1 EVI2A VIT SESN1 CARD9 TIFAB LPL SLC22A15 FUT4 LOC100506585 LRG1 FCER1G PDE6G TMEM170B CELA1 TTC14 HAL GRN ATG7 ADGRA2 AGO4 SIRPB2
LRRC8C-DT ADAMDEC1 MS4A6A HSF5 PLPPR3 ANP32A-IT1 ATP23 GUSB PCP2 KIAA0930 OR2B3 LOC100507642 PRTN3 ADA2 PPP1R27 RILPL2 RNF175 FRY HADHA PDE3B UPB1 MS4A7 EVI2B MYH6 DNAJC5B
CCR2 LYZ NUCB2 GZMH PAN3 LOC100286925 FEZ1 IL17RA SIRPB1 TBC1D13 IRAK3 LOC100130992 EFCAB13 LOC286367 CAHM CSF3R PILRA SIGLEC17P CA5BP1 P2RX1 MRPL33 MYF6 GAPT ERLIN2 ARMH1
OR2C3 RNASE2CP CCL5 IMPACT FAAH WDR7 MILR1 C1orf162 DEFB1 NKG7 MICAL1 NLRP3 BAZ2B ALOX5AP LST1 SIRAL2 SLC22A16 GLB1 PRAM1 CLCN7 CHST13 ATP9B ENPP6 RNF24 PECAM1
TMEM121B PTGDS TRIM35 MST1 LPAR4 MCEMP1 MS4A3 KCNN2 CFAP119 TREM1 PIGB CXCR2 SPI1 PBX3 UCN C2 FRY-AS1 ERP29 WDFY1 ABHD15 CLTCL1 UBAC2 CACNA2D4 SERPINB8 FAM107B
PARVG MPPE1 MYO1F ATG16L2 LOC100506014 APOBR IGSF6 SPART-AS1 CD93 RNF130 CXXC1 MANBA CEBPA H6PD AOAH ZFY-AS1 ERI2 CYBB PARP8 XIRP1 HSD17B11 CEP19 FGR ZNF438 GHDC
CLEC12A CD300C FOXP1-IT1 STXBP2 ZEB2 MAPK14 STING1 NFAM1 PCYOX1L AP3M1 MMRN1 MCTP1 UPK3A RHOBTB2 WDR91 ABCB10 RPA4 IL12RB2 DOCK8 SPN NUP210 PTDSS1 RNPC3 NRBF2 TMT1B
CNR2 OTOF ADCY9 TIPE2 ZBTB34 SLITRK4 MEF2D IRF8 RASSF1 CD1D ARFGAP2 GZMM RNASEH2B TFAP2E UVRAG LOC100506882 ACSS2 LPAR6 OSBPL5 PLD4 CDC14A SLC9A8 EMB LILRB4 FCER2
MKNK1 SIRPD PHKG2 ITGAL TENT5A SYNGR1 TASL ITGA7 RNF166 KCNE1 ZNF763 P2RY2 LRRC25 ACRBP FCGRT MBNL1 ROR2 MPO CLEC5A ORM2 CST7 MAEL TFEC NRROS UTP6
NBR2 TRBV7-3 ZNF700 NCAM2 ACCS FUT7 SLC75A1 FAM24A TMEM97 HMGCR EPB41L3 TRPM4 ZBTB33 JARID2 CYSLTR1 HTRA3 PLEKHA8P1 CDKN2A-AS1 CLEC4D GPR78 VAMP8 RASA3 RUNX2 DCSTAMP APLP2
FADS1 HRC ZKSCAN4 TAS2R10 RASGRP4 SFRP2 COLQ DEPDC5 LDHAL6A CACNA2D3 LOC100130964 TBC1D5 CCR1 SMIM19 SIGLEC5 RSRP1 CSTF2T TRAPPC8 VSIG4 WDR37 GPR84 RRN3P2 BAZ1A MS4A4A LAMP5
TOP1MT TRAV22 CD101 TADA3 SEC24C INSR BPI PTPN6 LAIR2 VSIR LINC00421 SIGLEC9 MEFV UBN2 LTC4S QTGAL DGLUCY GPR85 CX3CR1 THBS4 LOC401176 TRPC2 NIPSNAP3B ZFP36L2 TYK2
CNTRL NOD2 CD300LF CARD8 STOX2 PTAFR LINC03040 C1orf54 CTSW LOC100147773 CIDEB INTS6L TAOK3 GPCPD1 MIR17HG TNN NEMP2 CATSPERE CD244 SRGAP2 KBTBD11 MPEG1 NOXRED1 GPR183 GPR20
IKBKB LEKR1 CEBPE C16orf86 PGLS LRP5L ITGB2 LOC100506844 VPS11 AGRP MTARC1 KANSL1-AS1 SLC44A1 TTLL1 ELP3 LYN JRK SEMA3G VILL PGBD2 LILRA2 DENND1A IDI1 CRTAM TBXAS1
CSRP3 MYB ZMYM4 TEX15 LOC643201 MAN2B1 EML3 NXF3 TTC7A WDR27 OR1Q1 IRF2BP2 FDFT1 ZNF26 P2RY8 ORM1 SLC38A12 SQLE LAT2 COL23A1 DOCK10 CARF TOR2A DGKG LINC01590
TUBGCP3 EEF1AKMT1 TAB1 NCOA4 MDN1 PDE1B IL3RA ELF2 CAMK1 CD68 RELCH LOC100128751 PLAC8 TNFRSF1B CDHR1 MIS18BP1 HSH2D HCLS1 FDPS LOC283588 PRKCB SF1 EPM2AIP1 ARSB GGA2
HVCN1 IL12RB1 P2RX7 ZMYM2 PNMA3 CLCN6 MGRN1 FUCA1 SLC25A40 RAB27A EIF4E3 TMOD4 HK3 KLF1 DENND3 AGT CSTA SNX20 NLRX1 ANKRD35 ALAS1 DPP7

Low expression (204):
GLTP, ARL1, FRA10AC1, MRPL43, PROSER1, PEMT, NOPCHAP1, CHCHD6, IFT22, NHLRC3, DLEU1, PHLPP2, BTRC, ZIM3, ZNF721, VEZT, SPMIP3, PWP1, NAALAD2, PRDM4, MARCHF5, SLC37A3, KIF3A, TXNDC17, CCDC186,
PTPN1, FAM222A, GOT1, ARHGAP5-AS1, DOCK7, ACTR6, TMTC3, PDZD11, TIAL1, GTF2IRD1, SNX25, CD59, PYY, SEPTIN8, LGI1, VPS45, GPAM, TBR1, IGSF1, FAM204A, LINC01587, NCKAP5, GLRX3, SERPIND1, ACP6,
CEP290, SYCP1, CCT2, SEPTIN9, FCHO2, MOCS2, GPHN, MREG, CAMLG, PLIN1, MTCL1, DMWD, IGF2-AS, KLHL27, ALDH18A1, TSPAN9, PKD1L1-AS1, SLC25A4, LOC646762, SGPP1, KRR1, NUP37, SCYL2, ZNF695, BCL2L1,
SPATS2, TRUB1, TOM1L1, BAD, RILPL1, ARL6, KRT84, NEDD1, PLA2G12A, ARHGAP5, RALGAPB, C17orf100, PSMB6, ARL3, EVX1, USP28, SLC38A1, TRAV21, HOXB13, UBXN2A, GNB1L, SLC25A3, EMC6, TOP1, TMEM263,
SRGAP3, SACK1D, TRAT1, SRD5A1, PCGF2, PTK2, WSB2, PCP4L1, AFF4, VPS29, SMAD5, MANBAL, CDK17, FDX2, KLHL11, PLXNA1, ZNF511, PFN2, ADGRA3, KRT222, TNNC1, NKIRAS1, TEX9, SNORC, FBXO21,
EPB41L5, BICDL2, BLOC1S2, ZNF205, LOC100268168, PTS, H4C13, YES1, RCN2, IFT43, ECE1, SUN1, ACTR1A, TENM4, LGMN, MED19, EXT1, OSBPL3, MICAL3, ID3, ZBTB8A, CBX2, TSPAN1, ZNF30, NCKAP1,
SNTB2, C17orf75, ARHGEF12, PSMD14, DLL4, MORC4, LRRC42, CRK, POGLUT2, LINC01549, UBE2NL, PLN, GOT2, FLJ13224, TRAF4, RNF121, SPEG, COX20, CACUL1, UTP20, MT1M, PLEKHA1, RAB23, IDE, DERL2,
BICC1, LGALSL, CRCP, TMEM74B, LAG3, FKBP14, OTX1, PTCH1, SLC18B1, LCMT1, CCDC185, TUBB2A, PCDHB7, SEMA4B, TTC41P, TNNT3, NSAP11, TRAV12-1, LRRC1, PSMC4, LRP6, ARHGAP21, TMEM147, APPL2, PARD6B,
PELP1, LILRA3, ACOT7, ISCU

Gene set: MONOMAC1
Human acute monocytic leukemia cell line; established from the peripheral blood of a 64-year-old man with relapsed acute monocytic leukemia (AML FAB M5) in 1985 following myeloid metaplasia. Simultaneous sister cell line of MONO-MAC-6. (BRENDA Tissue and Enzyme Source Ontology, BTO_0003928)
